# chondroitin sulfate proteoglycan metabolic process (GO:0050654)

Organism: Danio rerio
Source: FishEnrichr library GO Biological Process GeneRIF Predicted zscore
Set type: genes predicted for the term from their co-expression with genes already linked to it

Genes (108):
actc2, actn2b, adgra2, ajuba, akt2, amotl2a, and1, and2, bmp10, cad, cav1, cdh2, cdon, cemip2, col12a1a, col12a1b, col18a1a, col1a1a, col4a5, col4a6, creb3l2, ctnna1, dag1, disp1, dtnba,
dusp6, efemp2a, ephb4b, fbn3, fermt2, fgf3, fgfr1a, fn1a, fras1, frem1b, frem2a, frem3, fzd2, gas6, gata5, gli2a, gli2b, hapln1a, hmcn2, hspb11, hspb7, hspg2, il6st, inppl1a, itga5,
itga8, itgb1a, jam3b, kank3, kcnh6a, kif11, lamb1a, ldb3a, lrrc39, ltbp3, mcamb, mdka, mef2ca, mical2a, mmp14a, mmp15a, mmp15b, mmp2, msna, msrb3, mustn1b, myh10, myh9a, myo18ab, myo1cb,
nkx2-5, nppa, nppb, pard6gb, pdgfra, plod1a, plxnb2a.1, popdc1, popdc2, ppp2r3a, prdm5, prpf8, rbm24a, rnf207b, rock2a, septin9a, smad1, smyd1b, tbx20, tbx5a, tgfb2, tgfb3, tnnt2a, top2a, tpm4a,
trim63a, trpv4, unc45b, vclb, wls, wnt5b, yap1, zeb1b
